Organism: Xenopus tropicalis
Source: Alliance of Genome Resources disease annotations
Evidence codes: IEA electronic annotation

Associated genes (1):
- sfrp4 (secreted frizzled related protein 4): implicated via orthology, IEA based on SFRP4 (Hsa)

Further genes annotated to more specific terms (9):
- col10a1 (collagen, type X, alpha 1)
- efl1 (elongation factor like GTPase 1)
- eif6 (eukaryotic translation initiation factor 6)
- lrrk1 (leucine-rich repeat kinase 1)
- pes1 (pescadillo ribosomal biogenesis factor 1)
- pth1r (parathyroid hormone 1 receptor)
- rpl3 (ribosomal protein L3)
- sbds (SBDS ribosome assembly guanine nucleotide exchange factor)
- srp54 (signal recognition particle 54kDa)

Disease: metaphyseal dysplasia
An osteochondrodysplasia that is characterized by abnormally broad ends of the arm and leg long bones resembling a boat oar or paddle due to enlargement of the spongy inner layer of bone.
Identifier: DOID:0080019
Synonyms: Bakwin-Krida syndrome; Edwin Pyle disease; metaphyseal dysplasia, Pyle type; metaphyseal dysplasia with little involvement of the cranial bones; PYL; Pyle's disease
Parent terms: is a osteochondrodysplasia
Child terms with annotated genes: Shwachman-Diamond syndrome (6); Jansen's metaphyseal chondrodysplasia (1); Schmid metaphyseal chondrodysplasia (1); osteosclerotic metaphyseal dysplasia (1)
